# Hereditary angioedema with normal C1Inh not related to F12 or PLG variant

Organism: Homo sapiens
Source: Orphanet rare diseases and associated genes

Associated genes (4):
- MYOF (myoferlin): disease-causing germline mutation(s), PMID:33508266
- HS3ST6 (heparan sulfate-glucosamine 3-sulfotransferase 6): disease-causing germline mutation(s), PMID:33799813
- ANGPT1 (angiopoietin 1): disease-causing germline mutation(s), PMID:28601681
- KNG1 (kininogen 1): disease-causing germline mutation(s), PMID:33059692

Identifier: ORPHA:599418
Parent terms: is a Hereditary angioedema with normal C1Inh
